Set: Echovirus E32 VP2
Species: Homo sapiens
Database: Enrichr library Virus-Host PPI P-HIPSTer 2020
Set type: human proteins that interact, or are predicted to interact, with a virus or viral protein
Resource: http://phipster.org/

Genes (64):
APOH, APP, ARHGEF4, ATM, B2M, C1R, C1S, C2, C4BPA, CD46, CD55, CD8A, CFB, CFH, CFHR4, CFHR5, CR2, CSMD1, CSMD2, CSMD3, CSNK2A1, ELAVL1, EP300, F13B, FBLN7,
FN1, GRB2, HSPA5, ICAM1, ICAM5, LILRB1, MASP2, MDM2, MSN, NOTCH1, NPM1, PAPPA2, PFAS, RB1, RBL1, RBL2, SELE, SELL, SELP, SEZ6, SEZ6L, SEZ6L2, SFN, SIRT1, SRC,
SRPX, STAT1, STAT3, SUSD4, SVEP1, TPO, VCAM1, VHL, YWHAB, YWHAE, YWHAG, YWHAH, YWHAQ, YWHAZ
